GO term: NAD DNA ADP-ribosyltransferase activity
Species: Canis lupus familiaris
Database: Gene Ontology annotations
Description: Catalysis of the transfer of the ADP-ribose group of NAD+ to a residue in double-stranded DNA.
Identifier: GO:0140294
Parent terms: is a pentosyltransferase activity
Aspect: molecular function
Evidence codes: IEA electronic annotation

Genes annotated directly (2):
- PARP1 (poly(ADP-ribose) polymerase 1): enables, IEA
- PARP3 (poly(ADP-ribose) polymerase family member 3): enables, IEA
